GO term: immunoglobulin complex
Species: Rattus norvegicus
Database: Gene Ontology annotations
Description: A protein complex that in its canonical form is composed of two identical immunoglobulin heavy chains and two identical immunoglobulin light chains, held together by disulfide bonds and sometimes complexed with additional proteins. An immunoglobulin complex may be embedded in the plasma membrane or present in the extracellular space, in mucosal areas or other tissues, or circulating in the blood or lymph.
Identifier: GO:0019814
Parent terms: is a protein-containing complex
Child terms with annotated genes: B cell receptor complex (4); immunoglobulin complex, circulating (5); IgG immunoglobulin complex (3); IgA immunoglobulin complex (2); IgM immunoglobulin complex (3)
Aspect: cellular component
Evidence codes: IBA biological aspect of ancestor

Genes annotated directly: part of, IBA (38):
ENSRNOG00000064041, Igkv6d-21, ENSRNOG00000063204, ENSRNOG00000064697, ENSRNOG00000065160, ENSRNOG00000070810, Vpreb1b, ENSRNOG00000070192, Trav6-2, ENSRNOG00000067679, LOC134482275, ENSRNOG00000067894, ENSRNOG00000065855, ENSRNOG00000068499, LOC690527, Vpreb1a, LOC134482095, ENSRNOG00000063277, ENSRNOG00000064095, ENSRNOG00000066577, ENSRNOG00000066470, ENSRNOG00000064389, AABR07034730.2, ENSRNOG00000064832, ENSRNOG00000070159,
ENSRNOG00000064677, ENSRNOG00000063035, ENSRNOG00000067056, ENSRNOG00000065085, ENSRNOG00000068381, ENSRNOG00000067546, AC097037.1, ENSRNOG00000070662, Igkvl15, ENSRNOG00000064061, AABR07034729.1, AABR07017745.3, LOC100362949

Further genes annotated to more specific terms (12):
Cd79a, Cd79b, ENSRNOG00000070986, Igg-2a, Igh-6, Igkc, Iglc1, Igll1, Jchain, Lime1, Pigr, Syk
